Set: MP_DECREASED_CIRCULATING_RENIN_LEVEL
Species: Mus musculus
Database: MSigDB 2026.2.Mm, Mammalian Phenotype Ontology
Description: reduced blood level of the enzyme which is secreted by the kidney and cleaves a bond in angiotensionogen to generate angiotensin I
Exact source: MP:0003353

Members (9):
Agtr1a, Slc4a5, Npr1, Adcy3, Ren1, Sucnr1, Tgfb1, Cyp11b1, Slc12a1
